Organism: Homo sapiens
Source: miEAA, GO Annotations indirect mature

microRNAs (19):
hsa-miR-1281, hsa-miR-149-5p, hsa-miR-16-5p, hsa-miR-183-5p, hsa-miR-193b-3p, hsa-miR-204-5p, hsa-miR-211-5p, hsa-miR-335-5p, hsa-miR-3667-3p, hsa-miR-423-5p, hsa-miR-4287, hsa-miR-4685-3p, hsa-miR-4691-5p, hsa-miR-484, hsa-miR-6749-3p, hsa-miR-6778-3p, hsa-miR-6792-3p, hsa-miR-6832-3p, hsa-miR-8074

microRNA set: regulation of sarcomere organization (GO:0060297)
